Organism: Danio rerio
Source: ZFIN single-gene phenotypes, by affected structure or process
Aspect: zebrafish anatomy

Genes whose perturbation gives this phenotype (10):
- vcana (versican a): (extracellular matrix organization decreased process quality) hm40Tg + MO1-vcana ZDB-PUB-241210-4
- nfe2 (nuclear factor, erythroid 2): (absent) WT + MO1-nfe2 ZDB-PUB-131216-1
- jag1b (jagged canonical Notch ligand 1b): (shape) jag1b<jj59/jj59> (AB) ZDB-PUB-121019-3; (malformed) jag1b<jj59/jj59> (AB) ZDB-PUB-121019-3; (shape) AB + MO6-jag1b ZDB-PUB-121019-3; 1 more
- lmx1bb (LIM homeobox transcription factor 1, beta b): (malformed) lmx1bb<jj410/jj410> (AB) ZDB-PUB-121019-3; (malformed) AB + MO2-lmx1bb ZDB-PUB-121019-3; (shape) AB + MO2-lmx1bb ZDB-PUB-121019-3; 1 more
- dhx38 (DEAH-box helicase 38): (absent) dhx38<hzu20/hzu20> ZDB-PUB-250126-14
- lit: (aplastic) lit<m433/m433> (AB) ZDB-PUB-970210-23
- adgrg6 (adhesion G protein-coupled receptor G6): (disorganized) adgrg6<tb233c/+>; adgrg6<tk256a/+> ZDB-PUB-131024-14; (disorganized) adgrg6<tk256a/tk256a> ZDB-PUB-131024-14; (disorganized) adgrg6<tb233c/tb233c> ZDB-PUB-131024-14; 1 more
- foxi1 (forkhead box i1): (morphology) foxi1<m271/m271> (AB) ZDB-PUB-970210-23
- ext2 (exostosin glycosyltransferase 2): (increased amount) ext2<tw25e/tw25e> ZDB-PUB-220914-11; (decreased amount) ext2<tw25e/tw25e> ZDB-PUB-220914-11
- cog4 (component of oligomeric golgi complex 4): (Collagen decreased amount) cog4<b1312/b1312> ZDB-PUB-181006-2; (proteoglycan decreased amount) cog4<b1312/b1312> ZDB-PUB-181006-2

Phenotype: otic vesicle protrusion
Portion of tissue within the otic vesicle that consists of a thin layer of otic epithelium covering a finger-shaped core of acellular matrix.
Identifier: ZFA:0001715
Parent terms: is a anatomical entity; is a portion of tissue; part of otic vesicle
Child terms with annotated genes: otic vesicle posterior protrusion (1); otic vesicle ventral protrusion (1)
